Organism: Mus musculus
Source: DIANA-TarBase v9

Targets supported by HITS-CLIP (2):
Cdc42bpg Zbtb37

microRNA: mmu-miR-7227-3p
